microRNA set: DMRT3
Species: Homo sapiens
Database: miEAA, miRTarBase mature

microRNAs (1):
hsa-miR-335-5p
